FBXW5
Homo sapiens, Enrichr library BioPlex 2017

Set type: proteins that physically interact with the named protein or belong to its complex
Resource: http://bioplex.hms.harvard.edu/

Genes (10):
- CIMAP1D (CIMAP1 family member D)
- DEFB1 (defensin beta 1)
- HSPB9 (heat shock protein family B (small) member 9)
- NDEL1 (nudE neurodevelopment protein 1 like 1)
- NEFM (neurofilament medium chain)
- SRFBP1 (serum response factor binding protein 1)
- TSNAXIP1 (translin associated factor X interacting protein 1)
- WDR20 (WD repeat domain 20)
- ZNF704 (zinc finger protein 704)
- ZNRF1 (zinc and ring finger 1)
